# activation of MAPK activity (GO:0000187)

Organism: Caenorhabditis elegans
Source: WormEnrichr library GO Biological Process GeneRIF
Set type: genes linked to the term through PubMed papers that mention both

Genes (23):
- atf-7 (Transcription factor atf-7)
- bli-3 (Dual oxidase 1)
- daf-18 (Phosphatidylinositol 3,4,5-trisphosphate 3-phosphatase and dual-specificity protein phosphatase daf-18)
- catp-1 (Cation-transporting P-type ATPase N-terminal domain-containing protein)
- tbx-35 (T-box transcription factor tbx-35)
- pmk-1 (Mitogen-activated protein kinase pmk-1)
- plp-1 (Transcriptional activator plp-1)
- pal-1 (Homeobox protein pal-1)
- par-4 (Serine/threonine-protein kinase par-4)
- aak-1 (5'-AMP-activated protein kinase catalytic subunit alpha-1)
- let-23 (Receptor tyrosine-protein kinase let-23;receptor protein-tyrosine kinase)
- lin-12 (lin-12/Notch intracellular domain)
- pmk-3 (Mitogen-activated protein kinase pmk-3;mitogen-activated protein kinase)
- skn-1 (BZIP domain-containing protein;Protein skinhead-1)
- vav-1 (Protein vav;Protein vav-1)
- lin-14 (Protein lin-14)
- ndk-1 (Nucleoside diphosphate kinase)
- end-1 (GATA-type domain-containing protein)
- mir-61 (ncRNA)
- eps-8 (SAM domain-containing protein;SH3 domain-containing protein)
- pop-1 (Protein pop-1)
- lit-1 (Serine/threonine kinase NLK)
- wrm-1 (Armadillo repeat-containing protein wrm-1)
